Gene set: FES
Organism: Homo sapiens
Source: Harmonizome dataset PhosphoSitePlus Substrates of Kinases
Set type: kinase
Association: substrate-kinase associations from low-throughput or high-throughput phosphoproteomics data
Measurement: association by data aggregation
FES proto-oncogene, tyrosine kinase. This gene encodes the human cellular counterpart of a feline sarcoma retrovirus protein with transforming capabilities. The gene product has tyrosine-specific protein kinase activity and that activity is required for maintenance of cellular transformation. Its chromosomal location has linked it to a specific translocation event identified in patients with acute promyelocytic leukemia but it is also involved in normal hematopoiesis as well as growth factor and cytokine receptor signaling. Alternative splicing results in multiple variants encoding different isoforms.[provided by RefSeq, Jan 2009] (NCBI Entrez Gene Database, 2242)
Link: http://www.ncbi.nlm.nih.gov/gene/2242

Genes (5):
FES, BCR, PECAM1, NSF, HCLS1
